# ceruloplasmin

Organism: Homo sapiens
Source: Harmonizome dataset GeneRIF Biological Term Annotations
Set type: biological term
Association: gene-biological term associations from literature-supported statements describing functions of genes
Measurement: association by literature curation

Genes (19):
- GSN (gelsolin)
- ICAM1 (intercellular adhesion molecule 1)
- CP (ceruloplasmin)
- MPO (myeloperoxidase)
- SLC40A1 (solute carrier family 40 member 1)
- ORM1 (orosomucoid 1)
- HEPH (hephaestin)
- CLU (clusterin)
- CRP (C-reactive protein)
- TF (transferrin)
- IL6 (interleukin 6)
- ALOX5 (arachidonate 5-lipoxygenase)
- FOXO1 (forkhead box O1)
- HIF1A (hypoxia inducible factor 1 subunit alpha)
- HP (haptoglobin)
- ATP7B (ATPase copper transporting beta)
- CLCN4 (Cl-/H+ antiporter 4)
- HAMP (hepcidin antimicrobial peptide)
- SERPINA1 (serpin family A member 1)
